Organism: Mus musculus
Source: CellMarker 2.0
Tissue: Skin
Condition: Melanoma

Marker genes (5):
- Cd3g (CD3 antigen, gamma polypeptide): experiment (PMID 30462277)
- Cd8: experiment (PMID 30462277)
- Ctla2a (cytotoxic T lymphocyte-associated protein 2 alpha): experiment (PMID 30462277)
- Nkg7 (natural killer cell group 7 sequence): experiment (PMID 30462277)
- Trbc1 (T cell receptor beta, constant region 1): experiment (PMID 30462277)

Cell type: Lymphocyte, Skin, Melanoma
Cell Ontology: CL:0000542
Papers: scFTD-seq: freeze-thaw lysis based, portable approach toward highly distributed single-cell 3' mRNA profiling. Nucleic acids research 2019 (PMID 30462277)
